Organism: Rattus norvegicus
Source: miEAA, GO Annotations indirect mature

microRNAs (1):
- rno-miR-290

microRNA set: regulation of early endosome to late endosome transport (GO:2000641)
